Organism: Homo sapiens
Source: ChEA3 tissue library, endocrine glands
Content: genes co-expressed with the factor in samples of this tissue

Co-expressed genes (300):
RPL7P37 RP11-118F2.2 RPL19P13 RPL21P126 HNRNPA1P13 PRELID1P4 RPL12P11 RPL23AP75 EIF2S2P3 GJD4 CTD-2248H3.1 AC090602.2 RPL27AP5 EEF1A1P32 RP11-259P15.1 CICP12 CTD-3193K9.1 HNRNPA1P63 RP11-113A11.1 RPL5P15 ATP5F1CP1 RPL5P25 KLF2P2 MEIG1 RPL9P28
RP11-113C12.2 AC093142.2 RP3-340B19.2 RPL7AP33 RP11-534L20.4 RPL23AP55 RP11-200A13.2 RP11-483K5.2 HNRNPA1P21 RPS26P2 ZNF521 RP3-486D24.1 RP11-248J23.5 CTD-2290C23.2 CTB-47B8.5 MTCYBP7 ZNF541 RPS4XP11 RPL21P120 RP11-43D4.2 RPL7AP7 RP11-377D9.1 ESD RPL34P34 HNRNPKP3
SERBP1P1 RP11-90H3.2 RPL5P7 RPL21P132 RPL21P50 RPL9P5 RPL6P30 SUCLG2P4 RP11-497K15.1 RP11-252I14.1 SPINK13 RPL21P4 RPL15P1 RPL21P11 AC093698.1 TADA1 AC243756.1 RPL7P59 RPSAP1 PTPN20 RP11-690G19.4 EIF4A1P1 RPL14P3 PTS ATP5PBP7
CFAP90 RP11-546B8.5 RP11-215P8.1 RP1-228P16.1 RPS3AP22 HSPE1P2 CTD-2270N23.1 NPM1P30 XXBAC-BCX105D18.9 CTD-2036J7.1 RP11-462L8.2 SKIC8 RP11-472I20.5 RP1-308E4.1 RP11-242C24.2 PRCD RP11-558O12.1 RPS7P12 PSAT1P1 RPL6P2 DZIP3 MYL6P2 CTRB1 RPL15P18 AC094019.4
MRPL16 ADGRG7 RPL36P16 RPL3P9 RPL23AP37 DAAM2 CTB-33G10.1 RP11-166N6.1 RP11-553P9.1 RPS15AP6 SEC14L1P1 RPL9P32 DUX4L28 ATP5MFP3 NPM1P48 RPS7P7 RP11-147I3.1 MED28P8 C1DP1 MEIOSIN RP11-1085N6.1 EIF4A1P9 TPT1P1 RP11-709P2.1 RP11-730A19.7
MTND5P14 RP11-182I10.1 RP11-366L18.1 AC007563.4 RPSAP23 RPS3AP12 AP1B1P1 RP11-403P14.1 TPT1P7 CTD-2046J7.1 AC006539.2 PSMA3 RP5-1118D24.2 RPL17P41 AQP11 MTCO3P11 BTF3P8 OR7A5 RP11-1046B16.1 AC005522.6 FCF1P3 AC017079.4 RPL29P11 EBLN2 TBCAP2
RP11-244J10.1 NPM1P5 RWDD4P1 RPL5P18 CHCHD2P6 RPL35AP31 ATP5F1AP1 IL17B RP11-481E4.1 CALM2P1 NDUFB1 HSP90AA5P NPM1P6 CTD-2299E8.1 AC024937.4 RPL21P75 RHOXF1P2 RPL12P12 SYCN OR2H1 POU5F1P2 RPS26P55 HNRNPCP10 RPL23AP78 DHH
RP11-298A10.1 AC005102.1 ZC3HAV1L NR1I2 RP11-677N16.1 HMGB1P20 RP11-62E14.2 EEF1A1P25 RP11-462D18.2 CCDC39 RP11-963H1.1 RPS7P4 RP11-555K12.1 RP11-578F21.3 PCDH15 TRGV7 RP11-498M14.2 GJA6P RP11-451M19.2 RPL21P9 CLEC20A SLC10A7 EIF4A1P4 AFG1L MED28P4
SLC44A3 LECT2 FMO8P RP11-224O19.5 CTD-2213F21.1 RPS3AP50 RPL7P13 ARL2BP RP3-406A7.5 RP11-218F4.2 SNRPCP6 RP11-106J23.1 HSPD1P8 USP12PX RP11-432B6.1 PDCD5P2 RP4-612C19.1 CICP18 RP11-591L14.1 RPL23AP23 RPL21P136 RPS4XP14 RP11-572F4.1 RPS23P1 NPM1P50
LEKR1 HNRNPA3P11 AC073072.7 RP11-430C1.2 SPINK4 RPS26P8 RP11-1217F2.1 RPL23AP88 SNRPGP5 RPL3P13 RPL30P11 RP11-77O7.1 RPS3AP42 EGLN3P1 CTC-425K20.1 OSTCP5 SERPINB10 PAGE4 NUTF2P2 RPL21P106 HIGD1AP3 AC007390.4 RP3-461P17.6 AC012065.5 RP11-453D16.1
RPL12P5 RP11-560I19.2 RP11-293D9.2 HSPE1P23 AKAP7 RPL23AP27 RP11-484D4.3 AHCYP3 RPL13AP17 FAM178B RP11-4M23.7 TRMT112P6 RP11-219H23.1 RPS27P20 MTND5P21 RP11-61F5.1 RPL23P10 MTND6P19 RP5-849L7.1 RPL7P55 RP11-136H13.2 RPS20P1 RP11-616L12.4 GPX7 RPL36AP53
RP11-413E6.11 RP13-824C8.2 RP11-366M4.1 RPL21P17 ATP5PBP6 SPCS2P3 RP11-45P15.2 RPL30P3 RP11-91A18.1 EEF1E1 SIM1 RP1-212G6.4 ACTG1P22 CTB-47B11.1 KCNMB3 RP11-337C18.4 RP11-552E4.2 RP11-392P7.1 PSMC1P6 TMEM256P2 RPS27AP3 HMGN2P41 SINHCAFP1 CTC-432M15.3 RPL22P11

Transcription factor: ZNF536 (zinc finger protein 536)
